Gene set: hsa-miR-3187-3p
Species: Homo sapiens
Database: Harmonizome dataset TargetScan Predicted Nonconserved microRNA Targets
Link: http://www.targetscan.org/cgi-bin/targetscan/vert_70/targetscan.cgi?mirg=hsa-miR-3187-3p
Set type: microRNA
Association: target gene-microRNA associations predicted using nonconserved miRNA seed sequences
Measurement: association by computational motif search

Genes (500):
LCE1B CYYR1 HHEX KLHL31 GPC6 PCGF3 ERP27 WDFY3 TMEM67 PDZD2 SMLR1 MFN2 ATF7IP CCN4 TIMM17A GRIN2A NECTIN1 SYS1 SLC1A1 P2RY2 AHNAK RDH14 MCM9 UGT3A2 NT5C1B-RDH14
OGG1 COL16A1 NANP MYH15 HSD3B1 TRHR ANAPC4 G3BP1 F8A1 IL13RA2 ZNF197 COIL ATP11C OPTC UBQLN3 RNF213 TMEM52B TMEM25 PIP5K1C ZNF331 DNASE1L1 PLEKHA4 TIPARP SLC25A17 PRKAR1A
KCNMA1 KCNJ10 CGNL1 EDNRB SYN3 SNED1 PIGR TFR2 TMEM74 ATG12 APRG1 SLC30A7 RIPOR2 SLC2A10 CXCL1 FGF1 FBN2 EEF1A1 ALDH8A1 IL1RAP ATP2B3 HGSNAT SLC2A2 OAS3 CRIPT
CDH23 LCE2C NDUFA10 SEMA3C UACA LRRC2 LPCAT1 MYEF2 MATN2 TMEM268 ARHGEF15 EARS2 NUDT16 ZNF577 IL17RA GDPD5 PCDH11Y PDCD1LG2 GFOD1 PCDH11X ACE2 AADAT ZNF564 GABRA3 ZNF665
CDC25C PINK1 PPM1H SLC4A1 CTSO ARID5B ANK3 SEZ6 CCDC86 NINL DUXA EHHADH ARGFX SMIM5 CTNND2 COX11 PDIA5 EPS8L1 PRDM15 BTBD1 ANXA6 HABP2 DMAC2L LOXL1 SEPSECS
PGLYRP1 ANKRD54 OPALIN OVOL2 FAM111B LDB3 AFG2A GPR85 RBM47 PRAF2 CRHBP IGFL1 PRPH CRNN MDC1 DBNL TMEM26 SYTL3 MRPS2 CPSF6 GRPEL2 FLG2 IQCJ ANKRD50 ZNF35
PSMA5 BAMBI B3GNT2 GINS3 PIP4K2C PDZRN4 EPOP LNX1 GCA NLGN4Y SBSPON ZNF300 ZNF540 TMEM230 PARVA DDX3Y GIPC2 MEOX1 GPLD1 STAMBPL1 SHISA9 FKBP5 CBLL1 RB1 ANO4
ZNF441 CKAP2L POGLUT1 TUT7 NEMP2 SIAH2 TMOD2 DNAAF4 DNM1 UBE2E1 NKX3-1 SPOPL GPRASP3 SLC4A1AP MPHOSPH9 STK3 DHTKD1 MCCC1 LIPH ERCC1 TDRD9 SPATA7 HERC1 RRAS2 TMEM186
RAPGEF6 EHD3 NDUFA1 MEP1B UBE2H KRTAP4-1 TBC1D24 PASK PPP2R2A UBE2Q1 ASB4 TM4SF18 NUDT12 PER2 PER3 MCRIP2 CNTNAP3B HES5 CCPG1 PLEKHM3 PTK2 TBC1D5 PLIN2 TPP1 CRIM1
C18orf54 PLPP5 TLL1 C6orf118 PAK1 MARCKS RUFY2 TEX36 TMPRSS13 P2RY13 UGT8 ZCWPW2 TAF8 CHM RPS23 RAB8A TNFRSF21 CCDC126 WASHC3 ALG10 SOX2 ABHD18 RBFA CSTF1 NHLRC2
ATP11B CD7 ZNF862 MSL2 GPD2 ABLIM1 NHERF4 SLC46A1 SLC30A5 PATE2 ZCCHC24 SCGB2A1 CST6 OSBPL8 DYDC2 ITFG2 OGDH FARP1 SIRT1 RASA3 BPY2 BPY2B TTF1 NRIP3 BICRAL
UPP2 LYRM2 PLIN1 IBTK MUCL3 ZNF326 DKK2 KIRREL2 CD33 BPY2C JRKL NCAM1 CCR6 TAF4B DEF8 CD24 RPGR SLC7A6OS NEDD9 PPP2R5A PIGX ZNF70 SCN7A SRGN MTMR12
CNTNAP3 TMPRSS4 OTOR TAF5L ADSS1 DHX15 CCDC28A EDA2R SCAF11 KCNC1 RHAG SRPRB INPP5D SLC22A5 PGM5 EGLN1 WDR20 ZNF518B TRABD2A SERPINB9 ZNF112 VPS13A PDPN NUP98 SNX5
PXYLP1 DDC JMY AGPAT4 EIF2AK1 CEP85 LOC100505549 CADPS2 POPDC2 PEMT SETD6 LAMP2 VN1R1 PCDHB14 SERPINA1 ZYG11B MAPT HTR1D PRPH2 CNOT1 MCHR2 TUBB VANGL1 TSTD1 CLIP1
PDCD11 RNF169 IFIT5 RTL10 LONRF1 GTPBP4 C3orf22 PCDHB3 PARD6G CCDC93 TRUB1 CXCL2 ADD2 CYSTM1 SFTPB GAB2 PRXL2B AVEN GPR68 MUC21 ABCC12 ING1 PCDHB10 PRORP VXN
ZNF641 PAPSS2 OPA1 MRPL45 RPUSD1 CCNA2 MKLN1 TMEM132B KIAA1328 TMEM221 SMC3 GAS2L2 SLC39A8 HENMT1 RAD54B NALCN HEMK1 KIF23 ZNF428 TLR10 THBD NIPAL4 NPHS2 FRMD4A PDE1A
VCAN ARL1 OSBPL2 ACOT13 NSUN5 CCDC47 HEATR5B RYK NUP50 DZIP1 HOXD13 ARHGAP44 RBL1 RRN3 YTHDC1 RHOA NOL9 MAGEB18 SYT4 KCNJ5-AS1 TEX35 TMEM150C PKP3 WDR5B OAS2
FAM227A RBMX ZNF292 SLC35F3 ERBB4 ZNF318 PPTC7 DIPK1B P2RX4 SPHAR ZNF518A PCSK6 SORBS1 SATB1 PLCL2 FOCAD ATG16L1 PAPOLB RPAIN ZNF716 RANBP3 ZBTB47 COX15 GLCCI1 CCDC87
EBPL SMAD3 CLIC1 ABCC6 MCMBP MAP7D3 ZNF266 SYNGR1 TPH1 DMXL1 SCN2A CUTC SORL1 CILK1 CTTNBP2NL PCNX4 QSOX2 RAD51B DNAJB7 DDX54 SEMA6D SLC25A29 PRRC2C TRAPPC6B PTX3
VASH2 ACIN1 DBT LZTFL1 AFF1 PAFAH2 MYB KIF3A SYT11 CNOT7 PDHX GPN3 CNTLN CNOT10 PLEKHA1 SHC2 GASK1A RAB41 TKTL2 ECE2 TIGIT MTMR4 CLEC5A LMO2 ZMPSTE24
